IRF7 (interferon regulatory factor 7)
Homo sapiens, ChEA3 tissue library, upper GI

Content: genes co-expressed with the factor in samples of this tissue

Co-expressed genes (300):
ANKRD53, KCNA3, DDX3P1, ZSWIM5, PRTG, RP13-177J6.3, RP6-159A1.2, HBS1L, RP11-364B14.3, ANP32CP, ANKRD26P3, CTD-2311A18.1, RPS20P1, RP3-348I23.3, LSM3P4, CATSPERQ, KRT8P37, ADAM3B, RP11-82O19.2, ACTL6B, GAPDHP64, RP11-766F14.2, CCNJ, ZSWIM4, RP11-366L18.1,
PROP1, RILP, GPR88, GABRR1, CD7, RP11-163O19.16, OLIG1, MCIDAS, SNRPGP15, RP6-218J18.2, SLC10A4, AC098614.1, RP11-576C12.1, RP11-173A6.2, RP11-123M21.2, EFL1P1, KRT8P45, CIMIP6, PPIAP14, TXK, RPL39P38, MPP3, RP11-133K1.1, RP11-680H20.1, MMGT1,
ZBTB42, BBOX1, WEE1, HIGD2B, CDC20P1, GSTA9P, RP11-578F21.1, GLDN, ZNF534, NMNAT2, OR10AA1P, RPL6P30, GGN, RPS17P5, PAIP1P1, PRDM10, RP11-326C3.16, PRH1-PRR4, SLC4A1APP2, UBE3AP2, RP11-467J12.3, AC010091.1, SNRPCP9, ADAT1, KLHL14,
PCDHA12, AC010150.1, AACSP1, GAD1, RP11-158M2.6, RP1-228P16.7, ACSM1, AC069513.1, RPL7AP65, POM121L1P, PPIAP6, MUC12, B3GNT8, RAC1P4, VN1R80P, RP11-886H22.1, IAPP, CLEC4A, NAGA, TRIM60, MTCYBP3, S100A11, RP11-215P8.1, GAPDHP44, ZSWIM5P2,
AC004938.5, RIMS3, RP11-333A23.1, SMIM30, RPL21P4, FAM174A, RPL7AP71, LYG1, NKIRAS1, TMCO6, TTC9B, XXBAC-B476C20.10, CAMSAP3, METTL18, RERGL, COL22A1, RP11-544A12.5, MTMR9LP, SEMA4B, CTD-2063L20.1, CATSPERE, MON1B, ENTREP1, MLC1, FTLP10,
NUP62CL, SLC22A15, RP11-561B11.1, PARD6A, C8orf58, CYCSP52, NPM1P13, PLCB1, OR10A5, RPL30P5, CTDP1, CTB-47B11.1, PCP2, VPS29, VPS26BP1, RP4-641G12.3, TREX2, LGALS14, RP11-3B12.4, RP11-529K1.3, EPS15L1, MAP3K19, KLF8, ABCB8, AP000281.1,
RP11-680E19.1, ZNF547, SYTL1, SFRP2, ZNF780B, RP11-1281K21.10, ASXL3, CHRD, MRPL49P1, RP11-365F18.3, EXOSC5, TAF7L, BRINP1, CD9, RP1-190J20.2, ATPAF2, ZFP14, RP11-428P16.3, ZNF485, ZC3H12A, HMGB1P9, RPL23AP43, REPIN1, MORN5, BMS1P10,
SIRPA, RPS7P4, TMEM255A, KIAA1755, PACRGL, TAF13, ETV6, LMF1, RPL23AP19, EEF1B2P7, LRRC14, SGCG, ACVR1C, FAM20B, CCDC192, EXD3, NPTXR, MUCL1, GPR108, TEKT2, RXRB, NDUFB2, TEF, PLEKHG7, RPL18AP8,
RP11-252I14.1, RPL39P28, RCL1, RHBDF2, SUCNR1, CYP2J2, TBX18, IDH3G, SP5, AC145212.2, LGALS3, ZFYVE19, TAFAZZIN, EPHX3, PDZD2, FHIT, DAPL1, AC113404.1, NKRF, ZNF684, PNKDP1, PNMA1, IRX2, AMPD2, MEF2A,
ZNF878, P3H2, ZDHHC11B, LTB4R2, RP11-9D8.1, WDCP, RPL30P11, PITPNC1, RP11-458I7.1, TMSB10, TSACC, FAM174C, BORCS8-MEF2B, GLULP5, AC009961.2, LPL, BCAT2, EIF5AP2, ZNF627, ST8SIA5, RNF183, COMTD1, CDKN2C, ACER1, DUSP23,
ZNF699, HPS5, FANCE, TMEM67, CORIN, ENAM, PER1, SULF1, TST, RP11-2H8.4, LTBP3, CCDC107, TRIL, ZNF345, LGALS7B, SMIM5, GRID2, CPT1B, TNRC6A, TMEM50B, STRN4, KLF11, HAPLN1, NRG2, XKR4,
COL21A1, RP11-347C18.1, ENOPH1, TEAD3, RPS6KL1, ZNF446, HSBP1L1, EXOC3, C12orf76, SOX17, ZHX1-C8orf76, RP11-120J4.1, DENND1B, PCDHA1, PUSL1, NR1H2, TP53I3, AOX2P, AP5M1, CBR4, TSPO, RPS18P6, NBPF13P, DOC2B, ERAP2
